Phenotype: micropyle
Species: Drosophila melanogaster
Database: FlyBase phenotype annotations (phenotypic class, or the anatomical structure affected)
Description: A small opening at the anterior pole of the egg through which the spermatozoa enter.
Identifier: FBbt:00000043
Parent terms: is a chorionic specialization

Genes whose perturbation gives this phenotype (13):
- aos (argos): aos<hs.PSa> (ectopic) PMID:10570469
- br (broad): br<BRcore.NS.Z3.hs> (cold sensitive) PMID:10545465
- CG33223 (uncharacterized protein): dec2<1> (absent) PMID:39684212
- cni (cornichon): cni<1> (ectopic) PMID:10648242
- dpp (decapentaplegic): dpp<e87> (heat sensitive) PMID:8625842; dpp<hr56> (heat sensitive) PMID:8625842
- grk (gurken): grk<HF> PMID:1783295; grk<2E12> PMID:9367443
- hep (hemipterous): hep<r75> (maternal effect, somatic clone) PMID:11543614
- hup (hold up): hup<1> PMID:9504923
- Jra (Jun-related antigen): Jra<IA109> (maternal effect, somatic clone) PMID:11543614
- mago (mago nashi): mago<1> PMID:9272960; mago<1> PMID:9210377
- okr (okra): okr<AB> PMID:9732269
- Trl (Trithorax-like): Trl<R85> PMID:15063171
- vas (vasa): vas<7> PMID:9521910; vas<15> PMID:9521910; vas<6> PMID:9521910; 2 more
